# G protein-coupled glutamate receptor signaling pathway

Organism: Danio rerio
Source: Gene Ontology annotations
Aspect: biological process
Evidence codes: IBA biological aspect of ancestor; IEA electronic annotation

A G protein-coupled receptor signaling pathway initiated by glutamate binding to its receptor on the surface of a target cell, and ending with the regulation of a downstream cellular process.

Genes annotated directly (5):
- homer1b (homer scaffold protein 1b): involved in, IEA
- grm2a (glutamate metabotropic receptor 2a): involved in, IBA; IEA
- homer2 (homer scaffold protein 2): involved in, IEA
- grm1a (glutamate metabotropic receptor 1a): involved in, IBA
- grm1b (glutamate metabotropic receptor 1b): involved in, IBA

Further genes annotated to more specific terms (2):
- grm5a (glutamate metabotropic receptor 5a)
- grm6b (glutamate metabotropic receptor 6b)

Identifier: GO:0007216
Synonyms: G-protein coupled glutamate receptor signaling pathway; metabotropic glutamate receptor signaling pathway; metabotropic glutamate receptor signalling pathway
Parent terms: is a G protein-coupled receptor signaling pathway; is a glutamate receptor signaling pathway
Child terms with annotated genes: adenylate cyclase-inhibiting G protein-coupled glutamate receptor signaling pathway (4); phospholipase C-activating G protein-coupled glutamate receptor signaling pathway (3)
